Organism: Drosophila melanogaster
Source: Alliance of Genome Resources curated wild-type expression

Genes expressed here (1):
- tll (tailless): (embryonic stage 11, in situ reporter) PMID:12835380

Structure: Pad11 neuroblast
Neuroblast 11 of the dorsal anterior protocerebrum.
Identifier: FBbt:00005852
Parent terms: is a dorsal anterior protocerebral neuroblast
